# MYELODYSPLASTIC SYNDROME

Organism: Homo sapiens
Source: DisGeNET, curated associations
Class: Neoplastic Process

Associated genes (67):
- GATA2 (GATA binding protein 2): score 0.80; CTD, GENOMICS_ENGLAND, ORPHANET, UNIPROT; 5 papers
- U2AF1 (U2 small nuclear RNA auxiliary factor 1): score 0.80; CGI, CTD, UNIPROT; 2 papers
- SF3B1 (splicing factor 3b subunit 1): score 0.80; CGI, CTD, GENOMICS_ENGLAND; 0 papers
- TET2 (tet methylcytosine dioxygenase 2): score 0.80; CGI, CTD, GENOMICS_ENGLAND; 2 papers
- ASXL1 (ASXL transcriptional regulator 1): score 0.80; CGI, CTD, GENOMICS_ENGLAND; 2 papers
- SBDS (SBDS ribosome maturation factor): score 0.62; CGI, GENOMICS_ENGLAND; 1 papers
- ZRSR2 (zinc finger CCCH-type, RNA binding motif and serine/arginine rich 2): score 0.58; CGI, CTD; 1 papers
- SETBP1 (SET binding protein 1): score 0.57; CGI, UNIPROT; 2 papers
- RUNX1 (RUNX family transcription factor 1): score 0.50; CTD; 1 papers
- FANCB (FA complementation group B): score 0.50; GENOMICS_ENGLAND; 1 papers
- MPL (MPL proto-oncogene, thrombopoietin receptor): score 0.50; CGI; 0 papers
- PTPN11 (protein tyrosine phosphatase non-receptor type 11): score 0.50; CGI; 0 papers
- SRSF2 (serine and arginine rich splicing factor 2): score 0.50; CGI; 0 papers
- TP53 (tumor protein p53): score 0.50; CTD; 1 papers
- ATRX (ATRX chromatin remodeler): score 0.47; CTD; 1 papers
- RAD51 (RAD51 recombinase): score 0.46; GENOMICS_ENGLAND; 1 papers
- CALR (calreticulin): score 0.42; CGI; 0 papers
- XRCC2 (X-ray repair cross complementing 2): score 0.42; GENOMICS_ENGLAND; 1 papers
- BRCA2 (BRCA2 DNA repair associated): score 0.41; GENOMICS_ENGLAND; 1 papers
- ERCC4 (ERCC excision repair 4, endonuclease catalytic subunit): score 0.41; GENOMICS_ENGLAND; 1 papers
- FANCD2 (FA complementation group D2): score 0.41; GENOMICS_ENGLAND; 1 papers
- SH2B3 (SH2B adaptor protein 3): score 0.41; CGI; 0 papers
- BRCA1 (BRCA1 DNA repair associated): score 0.40; GENOMICS_ENGLAND; 1 papers
- CBL (Cbl proto-oncogene): score 0.40; CGI; 0 papers
- CDKN2B (cyclin dependent kinase inhibitor 2B): score 0.40; CTD; 1 papers
- CEBPA (CCAAT enhancer binding protein alpha): score 0.40; CGI; 0 papers
- CSF1R (colony stimulating factor 1 receptor): score 0.40; CGI; 0 papers
- CSF3R (colony stimulating factor 3 receptor): score 0.40; CGI; 0 papers
- EPO (erythropoietin): score 0.40; CTD; 2 papers
- MECOM (MDS1 and EVI1 complex locus): score 0.40; ORPHANET; 0 papers
- EZH2 (enhancer of zeste 2 polycomb repressive complex 2 subunit): score 0.40; CTD; 1 papers
- FANCA (FA complementation group A): score 0.40; GENOMICS_ENGLAND; 1 papers
- FANCC (FA complementation group C): score 0.40; GENOMICS_ENGLAND; 1 papers
- FANCE (FA complementation group E): score 0.40; GENOMICS_ENGLAND; 1 papers
- FANCF (FA complementation group F): score 0.40; GENOMICS_ENGLAND; 1 papers
- FANCG (FA complementation group G): score 0.40; GENOMICS_ENGLAND; 1 papers
- GATA1 (GATA binding protein 1): score 0.40; CTD; 1 papers
- RAD51C (RAD51 paralog C): score 0.40; GENOMICS_ENGLAND; 1 papers
- MAD2L2 (mitotic arrest deficient 2 like 2): score 0.40; GENOMICS_ENGLAND; 1 papers
- UBE2T (ubiquitin conjugating enzyme E2 T): score 0.40; GENOMICS_ENGLAND; 1 papers
- FANCL (FA complementation group L): score 0.40; GENOMICS_ENGLAND; 1 papers
- FANCI (FA complementation group I): score 0.40; GENOMICS_ENGLAND; 1 papers
- FANCM (FA complementation group M): score 0.40; GENOMICS_ENGLAND; 1 papers
- PALB2 (partner and localizer of BRCA2): score 0.40; GENOMICS_ENGLAND; 1 papers
- BRIP1 (BRCA1 interacting DNA helicase 1): score 0.40; GENOMICS_ENGLAND; 1 papers
- SLX4 (SLX4 structure-specific endonuclease subunit): score 0.40; GENOMICS_ENGLAND; 1 papers
- HFE (homeostatic iron regulator): score 0.38; CTD; 1 papers
- PLCB1 (phospholipase C beta 1): score 0.38; CTD; 1 papers
- BMI1 (BMI1 proto-oncogene, polycomb ring finger): score 0.37; CTD; 1 papers
- KRAS (KRas proto-oncogene, GTPase): score 0.37; CTD; 1 papers
- MYC (MYC proto-oncogene, bHLH transcription factor): score 0.37; CTD; 1 papers
- DLK1 (delta like non-canonical Notch ligand 1): score 0.37; CTD; 1 papers
- SAMD9 (sterile alpha motif domain containing 9): score 0.36; CTD; 1 papers
- DAPK1 (death associated protein kinase 1): score 0.35; CTD; 1 papers
- CTNNA1 (catenin alpha 1): score 0.33; CTD; 1 papers
- CUX1 (cut like homeobox 1): score 0.33; CGI; 0 papers
- TLR2 (toll like receptor 2): score 0.33; CTD; 1 papers
- ARHGAP26 (Rho GTPase activating protein 26): score 0.33; CGI; 0 papers
- CFLAR (CASP8 and FADD like apoptosis regulator): score 0.32; CTD; 1 papers
- HDAC1 (histone deacetylase 1): score 0.31; CTD; 1 papers
- LYL1 (LYL1 basic helix-loop-helix family member): score 0.31; CTD; 1 papers
- STAG2 (STAG2 cohesin complex component): score 0.31; CTD; 1 papers
- ACSL6 (acyl-CoA synthetase long chain family member 6): score 0.31; GENOMICS_ENGLAND; 0 papers
- CTC1 (CST telomere replication complex component 1): score 0.31; GENOMICS_ENGLAND; 1 papers
- BLM (BLM RecQ like helicase): score 0.30; GENOMICS_ENGLAND; 1 papers
- SPHK1 (sphingosine kinase 1): score 0.30; CTD; 1 papers
- SMPD3 (sphingomyelin phosphodiesterase 3): score 0.30; CTD; 1 papers

UMLS: C3463824
